Immune Thrombocytopenic Purpura
Homo sapiens, Enrichr library GeDiPNet 2023

Set type: genes associated with a disease
Resource: http://gedipnet.bicnirrh.res.in/

Genes (38):
ACP5, ADA, ADAMTS13, ARHGEF1, CASP10, CD19, CD81, CIITA, CR2, CTLA4, FAS, FASLG, FCGR2C, FOXP3, GALC, ICOS, IL7R, KDM6A, KMT2D, KRAS, MS4A1, NFKB1, NFKB2, NRAS, PNP,
PRKCD, RASGRP1, RFX5, RFXANK, RFXAP, SMPD1, STAT1, STAT3, TNFRSF13B, TNFRSF13C, TNFSF12, TPP2, ZAP70
